Sarcoma Synovial
Homo sapiens, miEAA, MNDR precursor

microRNAs (12):
- hsa-mir-1184-1
- hsa-mir-203a
- hsa-mir-486-1
- hsa-mir-124-3
- hsa-mir-1972-1
- hsa-mir-371a
- hsa-mir-451a
- hsa-mir-151a
- hsa-mir-664a
- hsa-mir-663a
- hsa-mir-509-1
- hsa-mir-124-2
